Gene list: MYO3A human kinase ARCHS4 coexpression
Species: Homo sapiens
Database: Enrichr library ARCHS4 Kinases Coexp
Set type: genes whose expression correlates most with the named gene across public RNA-seq samples
Resource: http://amp.pharm.mssm.edu/archs4

Genes (299):
A1CF, ABCA5, ABCC8, AC003989.4, ACVR1C, ADCYAP1, AGBL4, AHI1, AK3, AKAIN1, ANKRD20A11P, ANXA7, AP000654.5, ARFGEF3, ARHGAP1, ARX, ASCL5, ATP6AP2, ATP6V1D, BEX1, BEX2, BMP5, BMS1P16, C2CD4A, C2CD4B,
C2orf15, C2orf92, C5orf15, CACNB2, CADPS, CAGE1, CALCOCO2, CARMIL1, CASR, CBR4, CBX6, CCDC150, CCDC169, CCR8, CD200, CD99, CDC42BPA, CEACAM19, CEP15, CFC1, CFC1B, CHD7, CHGA, CHGB, CIROZ,
CMTM8, CNTN4, CPE, CPNE3, CRYBA2, CSNK1A1, CTD-2561J22.2, CYP2U1, CYSTM1, DEPP1, DMRTA1, DNAJC12, DNAJC24, DORIP1, DTD2, DZIP3, EDARADD, EDEM3, EDN3, EFCAB6, EGR4, EIF4BP5, ELAPOR1, ELL2, EML6,
ENPP2, ENPP5, ENTPD3, ERLN, ERO1B, ETNK1, F10, FAM174B, FAM222A, FAM76A, FAR2P2, FER, FFAR1, FNIP1, FXYD2, FXYD6-FXYD2, G6PC2, GABRB3, GAD2, GAS2, GC, GCG, GCH1, GCK, GIPR,
GLP1R, GLRA1, GNAS, GNPDA2, GPR119, GRIA3, GSTO2, HACD3, HADH, HEPACAM2, HMGB1P47, HMGCLL1, HOOK1, HSD17B14, IAPP, ICA1, IGFL1P1, IGSF22, INO80D, INS, INS-IGF2, ISL1, KCNA5, KCNJ11, KCNK16,
KCNK3, KCNMB2, LCLAT1, LDHAL6CP, LGMNP1, LMBRD1, LMO1, LRP11, LYSMD1, MAFA, MARVELD2, MEIS2, METTL22, MIA2, MOB1B, MORF4L1, MRLN, MTCO1P14, MTCO1P24, MTND1P32, NAA20, NAALAD2, NEUROD1, NKTR, NKX2-2,
NKX6-1, NOL4, NPTX2, NR0B1, NUDT9, OCLN, OLA1P3, OPRM1, OR4A14P, OTOGL, OTUD6A, PAK3, PALS2, PAM, PAPSS2, PARM1, PAX6, PCSK1, PCSK2, PDCD4, PEMT, PER2, PFKFB2, PFN2, PHACTR2,
PHKG1, PIGP, PLCXD3, POLI, PPM1H, PPP1R9A, PPY, PPY2P, PRXL2C, PTEN, PTPN20, PTPRN, PTPRN2, QPCT, QRSL1P1, RAB21, RAB33B, RAB3B, RAB3IP, RFX6, RGPD5, RGPD6, RGS9, RIMS2, RIN2,
RIPPLY2, RMDN1, RP1-199J3.5, RP11-119H12.4, RP11-19G24.2, RP11-33B1.1, RP11-385J1.3, RP11-409K15.1, RP11-40A7.2, RP11-411B10.8, RP11-460G11.2, RP11-49K24.6, RP11-515E23.1, RP11-54C4.2, RP11-5A11.1, RP11-74M13.4, RP11-96J15.2, RPH3AL, RPS11P6, RPS4XP5, RRAGD, SAMD5, SAR1B, SCAPER, SCG2,
SCG3, SCG5, SCGB2A1, SCGN, SDHCP4, SEC11C, SEC22B, SGCE, SHISAL2B, SIM1, SLC16A12, SLC16A9, SLC25A34, SLC30A8, SLC35G2, SLC38A4, SLC7A2, SLC7A8, SNRPN, SPAG16, SPATA6L, SSR1, SSR4, SSTR3, ST18,
ST8SIA3, STRN3, SYNGR4, SYT13, TAFA4, TBC1D24, TBL1XR1, TCEA2, TFG, THAP5, TLK1, TM4SF4, TMED4, TMED6, TMEM131, TMEM236, TMEM37, TMEM59, TMOD1, TOM1L1, TPD52, TSPAN31, TSPYL1, TTC39A, TTR,
TUBGCP5, TUSC3, TVP23B, TVP23C, UBE2Q2P1, UCN3, UGGT2, UNC80, USP2, USP25, VLDLR, VPS41, VWA5B1, VWA5B2, WNK3, WNT4, WSCD2, XXBAC-BPG111L9.8, ZBTB41, ZDHHC2, ZFAND6, ZNF382, ZNF483, ZNF969P
